Organism: Danio rerio
Source: ZFIN single-gene phenotypes, by affected structure or process
Aspect: biological process

Genes whose perturbation gives this phenotype (1):
- hrh3 (histamine receptor H3): (decreased efficacy) hrh3<uol1/uol1> ZDB-PUB-200804-2

Phenotype: synaptic transmission, serotonergic
The vesicular release of serotonin from a presynapse, across a chemical synapse, the subsequent activation of serotonin receptors at the postsynapse of a target cell (neuron, muscle, or secretory cell) and the effects of this activation on the postsynaptic membrane potential and ionic composition of the postsynaptic cytosol. This process encompasses both spontaneous and evoked release of neurotransmitter and all parts of synaptic vesicle exocytosis. Evoked transmission starts with the arrival of an action potential at the presynapse.
Identifier: GO:0099153
Synonyms: serotonergic synaptic transmission
Parent terms: is a chemical synaptic transmission
